Organism: Mus musculus (genes given as human orthologs)
Source: Harmonizome dataset MPO Gene-Phenotype Associations
Set type: phenotype
Association: gene-phenotype associations from phenotyping studies of knockout mice
Measurement: association by various assays depending on phenotype

Genes (8):
- KITLG (KIT ligand)
- LHX9 (LIM homeobox 9)
- KIT (KIT proto-oncogene, receptor tyrosine kinase)
- LARP7 (La ribonucleoprotein 7, transcriptional regulator)
- FANCL (FA complementation group L)
- PIN1 (peptidylprolyl cis/trans isomerase, NIMA-interacting 1)
- DDX4 (DEAD-box helicase 4)
- EIF2S2 (eukaryotic translation initiation factor 2 subunit beta)

Gene set: abnormal primordial germ cell proliferation
anomaly in the ability of the primordial germ cell population to undergo rapid expansion by cell division (Mammalian Phenotype Ontology, MP_0008390)
Link: http://www.informatics.jax.org/searches/Phat.cgi?id=MP:0008390
